Organism: Homo sapiens
Source: Enrichr library Rummagene transcription factors
Set type: gene sets mined from supplementary tables of open-access papers
Resource: https://rummagene.com/

Genes (26):
- ANXA1 (annexin A1)
- RPS27L (ribosomal protein S27 like)
- ADD3 (adducin 3)
- CTSK (cathepsin K)
- CCNG1 (cyclin G1)
- ANXA8L1 (annexin A8 like 1)
- AEN (apoptosis enhancing nuclease)
- HSP90AA1 (heat shock protein 90 alpha family class A member 1)
- PPT1 (palmitoyl-protein thioesterase 1)
- ANXA2 (annexin A2)
- MYO6 (myosin VI)
- CTSH (cathepsin H)
- ANXA2P2 (annexin A2 pseudogene 2)
- PERP (p53 apoptosis effector related to PMP22)
- PHLDA3 (pleckstrin homology like domain family A member 3)
- UNG (uracil DNA glycosylase)
- TOB1 (transducer of ERBB2, 1)
- HSP90AA4P (heat shock protein 90 alpha family class A member 4, pseudogene)
- GSTP1 (glutathione S-transferase pi 1)
- PSEN2 (presenilin 2)
- PPIC (peptidylprolyl isomerase C)
- IL6 (interleukin 6)
- ANXA8 (annexin A8)
- PRDX3 (peroxiredoxin 3)
- LGALS3 (galectin 3)
- CYP1A1 (cytochrome P450 family 1 subfamily A member 1)

Gene set: PMC3954727-pone.0091728.s004.xlsx-Dataset S4-CT HB Vs IVV HB Analysis Transcrition Factor TP53 IPA Upstream Regulator Analysis Z-score 3 375 Overlap P-value 0 01 TP53
Study: PMC3954727
